Organism: Mus musculus
Source: MouseCyc, ConsensusPathDB

Genes (2):
Got2, Mdh2

Pathway: aspartate degradation II
